Compounds and their targets, Probes & Drugs
Organism: Homo sapiens
Each line gives the genes, then the name.

ESRRA (biochemical pActivity 8.15; cellular pActivity 8.15) -> PD142841
ESRRA (biochemical pActivity 8.25) -> ERRα ligand 2
ESRRA (biochemical pActivity 8.25; cellular pActivity 8.25) -> PD142853
ESRRA (biochemical pActivity 8.27; cellular pActivity 8.27) -> PD142843
ESRRA (biochemical pActivity 8.2; cellular pActivity 8.2) -> PD142857
ESRRA (biochemical pActivity 8.44); ESRRB (biochemical pActivity 7.25) -> PD183084
ESRRA (cellular pActivity 7.0); VHL (cellular pActivity 7.0) -> PROTAC_ERRα
ESRRA (covalent; biochemical pActivity 5.59) -> PD139813
ESRRA (covalent; biochemical pActivity 5.62) -> PD139808
ESRRA (covalent; biochemical pActivity 5.74) -> PD139814
ESRRA (covalent; biochemical pActivity 5.89) -> PD139799
ESRRA (covalent; biochemical pActivity 5.92) -> PD139797
ESRRA (covalent; biochemical pActivity 5.96) -> PD139811
ESRRA (covalent; biochemical pActivity 6.0) -> PD139798
ESRRA (covalent; biochemical pActivity 6.0) -> PD139809
ESRRA (covalent; biochemical pActivity 6.05) -> PD139802
ESRRA (covalent; biochemical pActivity 6.1) -> PD139817
ESRRA (covalent; biochemical pActivity 6.14) -> PD139815
ESRRA (covalent; biochemical pActivity 6.14) -> PD139818
ESRRA (covalent; biochemical pActivity 6.14; cellular pActivity 5.2) -> PD139822
ESRRA (covalent; biochemical pActivity 6.19) -> PD139801
ESRRA (covalent; biochemical pActivity 6.27) -> PD139820
ESRRA (covalent; biochemical pActivity 6.3) -> PD139807
ESRRA (covalent; biochemical pActivity 6.33) -> PD139830
ESRRA (covalent; biochemical pActivity 6.33) -> PD139831
ESRRA (covalent; biochemical pActivity 6.46) -> PD139816
ESRRA (covalent; biochemical pActivity 6.54) -> PD139812
ESRRA (covalent; biochemical pActivity 6.55; cellular pActivity 5.3) -> PD139810
ESRRA (covalent; biochemical pActivity 6.57; cellular pActivity 5.44) -> PD139819
ESRRA (covalent; biochemical pActivity 6.62; cellular pActivity 5.35) -> PD139826
ESRRA (covalent; biochemical pActivity 6.66; cellular pActivity 5.16) -> PD139800
ESRRA (covalent; biochemical pActivity 6.78; cellular pActivity 5.64) -> PD139825
ESRRA (covalent; biochemical pActivity 7.15; cellular pActivity 5.03) -> PD139827
ESRRA (covalent; biochemical pActivity 7.1; cellular pActivity 5.47) -> PD139805
ESRRA (covalent; biochemical pActivity 7.24) -> PD139829
ESRRA (covalent; biochemical pActivity 7.33; cellular pActivity 5.23); CYP3A4 (biochemical pActivity 5.6) -> PD139806
ESRRA (covalent; biochemical pActivity 7.44) -> PD139804
ESRRA (inverse agonist, antagonist; biochemical pActivity 6.7) -> PMID17556356C1a
ESRRA (modulator) -> ROFLEPONIDE
ESRRB (biochemical pActivity 6.2); ESRRG (cellular pActivity 6.41) -> SR 19881
